Coal worker's pneumoconiosis
Homo sapiens, Enrichr library Rare Diseases AutoRIF ARCHS4 Predictions

Set type: genes associated with a disease
Resource: https://amp.pharm.mssm.edu/geneshot/

Genes (200):
ABCD1, ACOD1, ACP5, ACSL1, ADA2, ADGRE2, ADORA2A, AMPD3, AQP9, ARHGAP31, BCL3, C1QA, C1QC, C3AR1, C5AR1, CAPG, CASP5, CCL3, CCL3L3, CCR1, CCR5, CCRL2, CD14, CD163, CD274,
CD4, CD40, CD68, CEBPB, CHMP4B, CLCF1, CMPK2, COXFA4L3, CREG1, CSF1R, CSF3, CTSA, CTSB, CTSD, CTSL, CTSZ, CXCL16, CXCL2, CXCL3, CXCL8, DHX58, DRAM1, DUSP5, EHD1, ELL,
EMILIN2, FCER1G, FCGRT, FFAR3, FLVCR2, FOLR2, FOSL2, FTH1, FTL, GBP2, GM2A, GPR132, GPR84, GRAMD1A, GRN, HCK, HELZ2, ICAM1, IER3, IFI30, IFI35, IFIH1, IFIT3, IFNGR2, IL10,
IL10RA, IL15RA, IL1B, IL1RN, IL27, IL6, INSIG1, IRAK2, IRF5, ITGAX, KCNN4, KMO, LACTB, LAMP1, LAP3, LAPTM5, LCP2, LGALS9, LGMN, LHFPL2, LILRB1, LILRB2, LILRB3, LILRB4, LILRB5,
LITAF, LYN, MAN2B1, MAP2K3, MAPKAPK2, METRNL, MGAT1, MMP19, MMP9, MOB3C, MSC, MX2, MYO9B, NCF2, NEURL3, NFKB1, NFKB2, NFKBIE, NINJ1, NIPAL4, NPC2, NPL, NR1H3, OASL, OGFR,
OSCAR, PARP12, PFKFB3, PIK3AP1, PIK3R5, PILRA, PIM3, PLAUR, PLEKHO1, PLEKHO2, PML, PPP1R18, PRKCD, PSAP, PTGS2, PTPN1, RAB7B, RASL11A, RELB, RHOG, RIPK1, RNASE1, RNF19B, SBNO2, SERPINB2,
SERPINB8, SIGLEC1, SIGLEC9, SIRPA, SLAMF1, SLAMF7, SLC15A3, SLC2A6, SLC43A2, SLC49A3, SOCS1, SOCS3, SOD2, SPHK1, SPI1, SPSB1, SQOR, SRC, STAB1, STAT5A, STX11, SUSD6, TAP1, TBXAS1, TCIRG1,
TICAM1, TLR2, TMBIM1, TMEM127, TMEM51, TNF, TNFAIP2, TNFAIP8, TNFRSF14, TNFRSF1B, TNIP1, TNIP3, TOM1, TRAF1, TRIM25, TRIP10, TYMP, TYROBP, UNC93B1, USP12, VASP, VAV1, VSIG4, ZC3H12A, ZNFX1
